Organism: Macaca mulatta
Source: Gene Ontology annotations
Aspect: biological process
Evidence codes: IEA electronic annotation

Genes annotated directly (3):
- PDCD6IP (programmed cell death 6 interacting protein): involved in, IEA
- STAM (signal transducing adaptor molecule): involved in, IEA
- TSG101 (tumor susceptibility 101): involved in, IEA

Further genes annotated to more specific terms (2):
SDC4, SDCBP

GO term: regulation of extracellular exosome assembly
Any process that modulates the frequency, rate or extent of extracellular vesicular exosome assembly.
Identifier: GO:1903551
Synonyms: regulation of extracellular vesicular exosome assembly
Parent terms: is a regulation of organelle assembly
Regulates: regulates extracellular exosome assembly
Child terms with annotated genes: positive regulation of extracellular exosome assembly (3)
